Hypoxia-ischemia brain
Homo sapiens, miEAA, MNDR precursor

microRNAs (411):
hsa-mir-625, hsa-mir-591, hsa-mir-493, hsa-mir-222, hsa-mir-93, hsa-mir-3148, hsa-mir-1275, hsa-mir-429, hsa-mir-708, hsa-mir-1296, hsa-mir-564, hsa-mir-199b, hsa-mir-1245b, hsa-mir-487a, hsa-mir-25, hsa-mir-217, hsa-mir-1260a, hsa-mir-185, hsa-mir-518c, hsa-mir-765, hsa-mir-599, hsa-mir-323a, hsa-mir-147b, hsa-mir-323b, hsa-mir-718,
hsa-mir-148b, hsa-mir-760, hsa-mir-520e, hsa-mir-483, hsa-mir-517a, hsa-mir-1471, hsa-mir-1180, hsa-mir-572, hsa-mir-485, hsa-mir-524, hsa-mir-1287, hsa-mir-331, hsa-mir-500a, hsa-mir-328, hsa-mir-615, hsa-mir-144, hsa-mir-518e, hsa-mir-29c, hsa-mir-1246, hsa-mir-208a, hsa-mir-922, hsa-mir-1234, hsa-mir-98, hsa-mir-519e, hsa-mir-593,
hsa-mir-1469, hsa-mir-545, hsa-mir-1207, hsa-mir-302f, hsa-mir-106a, hsa-mir-600, hsa-mir-518f, hsa-mir-517c, hsa-mir-661, hsa-mir-504, hsa-mir-1303, hsa-mir-494, hsa-mir-363, hsa-mir-1323, hsa-mir-552, hsa-mir-192, hsa-mir-346, hsa-mir-663b, hsa-mir-29a, hsa-mir-448, hsa-mir-182, hsa-mir-23b, hsa-mir-1305, hsa-mir-139, hsa-mir-142,
hsa-mir-369, hsa-mir-30d, hsa-mir-527, hsa-mir-624, hsa-let-7b, hsa-mir-421, hsa-mir-27b, hsa-mir-200c, hsa-mir-100, hsa-mir-885, hsa-mir-99a, hsa-mir-378h, hsa-mir-150, hsa-mir-202, hsa-mir-367, hsa-mir-3163, hsa-mir-602, hsa-mir-655, hsa-mir-381, hsa-mir-212, hsa-mir-200b, hsa-mir-141, hsa-mir-647, hsa-mir-551a, hsa-mir-181d,
hsa-mir-584, hsa-mir-95, hsa-mir-424, hsa-mir-612, hsa-mir-1181, hsa-mir-375, hsa-mir-520a, hsa-mir-630, hsa-mir-302d, hsa-mir-216b, hsa-mir-511, hsa-mir-224, hsa-mir-376b, hsa-mir-187, hsa-mir-151b, hsa-mir-20a, hsa-mir-1183, hsa-mir-499b, hsa-mir-365a, hsa-mir-526b, hsa-mir-769, hsa-let-7e, hsa-mir-1227, hsa-mir-711, hsa-mir-371a,
hsa-mir-181c, hsa-mir-378i, hsa-mir-1293, hsa-mir-296, hsa-mir-1224, hsa-mir-3151, hsa-mir-548c, hsa-mir-370, hsa-mir-767, hsa-mir-592, hsa-mir-520f, hsa-mir-215, hsa-mir-382, hsa-mir-335, hsa-mir-518b, hsa-mir-197, hsa-mir-320e, hsa-mir-410, hsa-mir-190b, hsa-mir-519c, hsa-mir-520h, hsa-mir-617, hsa-mir-431, hsa-mir-2355, hsa-mir-484,
hsa-mir-422a, hsa-mir-935, hsa-mir-567, hsa-mir-31, hsa-mir-33a, hsa-mir-374b, hsa-mir-450b, hsa-mir-26b, hsa-mir-513b, hsa-mir-642b, hsa-mir-1228, hsa-mir-938, hsa-mir-433, hsa-mir-27a, hsa-mir-505, hsa-mir-20b, hsa-mir-198, hsa-mir-379, hsa-mir-155, hsa-mir-633, hsa-mir-589, hsa-mir-211, hsa-mir-34c, hsa-mir-628, hsa-mir-1249,
hsa-mir-337, hsa-mir-501, hsa-mir-492, hsa-mir-1322, hsa-mir-668, hsa-mir-301b, hsa-mir-411, hsa-mir-196b, hsa-mir-1301, hsa-mir-183, hsa-mir-561, hsa-mir-330, hsa-mir-1256, hsa-mir-361, hsa-mir-675, hsa-mir-223, hsa-mir-221, hsa-mir-298, hsa-mir-1247, hsa-mir-601, hsa-mir-325, hsa-mir-873, hsa-mir-130a, hsa-mir-373, hsa-mir-384,
hsa-mir-2110, hsa-mir-520g, hsa-mir-320a, hsa-mir-127, hsa-mir-140, hsa-mir-491, hsa-mir-490, hsa-mir-208b, hsa-mir-378f, hsa-mir-616, hsa-mir-575, hsa-mir-1290, hsa-mir-188, hsa-mir-136, hsa-mir-372, hsa-mir-1273c, hsa-mir-2861, hsa-mir-610, hsa-mir-30b, hsa-mir-583, hsa-mir-539, hsa-mir-376c, hsa-mir-3196, hsa-mir-302a, hsa-mir-577,
hsa-mir-654, hsa-mir-489, hsa-mir-449b, hsa-mir-590, hsa-mir-520d, hsa-mir-300, hsa-mir-548b, hsa-mir-32, hsa-mir-595, hsa-mir-487b, hsa-mir-523, hsa-mir-125a, hsa-mir-525, hsa-mir-1245a, hsa-mir-640, hsa-mir-942, hsa-mir-374a, hsa-mir-519d, hsa-mir-216a, hsa-mir-452, hsa-mir-1915, hsa-mir-658, hsa-mir-652, hsa-mir-134, hsa-mir-4306,
hsa-mir-297, hsa-mir-522, hsa-mir-455, hsa-mir-18b, hsa-mir-126, hsa-mir-499a, hsa-mir-614, hsa-mir-642a, hsa-mir-636, hsa-mir-1299, hsa-mir-33b, hsa-mir-339, hsa-mir-34b, hsa-mir-557, hsa-mir-622, hsa-mir-542, hsa-mir-151a, hsa-mir-10a, hsa-mir-944, hsa-mir-449c, hsa-mir-598, hsa-mir-1266, hsa-mir-299, hsa-mir-190a, hsa-mir-193a,
hsa-mir-663a, hsa-mir-30e, hsa-mir-1229, hsa-mir-650, hsa-mir-378c, hsa-mir-18a, hsa-mir-611, hsa-mir-96, hsa-mir-423, hsa-mir-21, hsa-mir-186, hsa-mir-3186, hsa-mir-451a, hsa-mir-130b, hsa-mir-4257, hsa-mir-200a, hsa-mir-34a, hsa-mir-30a, hsa-mir-641, hsa-mir-506, hsa-mir-122, hsa-mir-10b, hsa-mir-570, hsa-mir-766, hsa-mir-1297,
hsa-mir-508, hsa-mir-449a, hsa-mir-191, hsa-let-7g, hsa-mir-22, hsa-mir-324, hsa-mir-17, hsa-mir-302e, hsa-mir-149, hsa-mir-621, hsa-mir-345, hsa-mir-205, hsa-mir-498, hsa-mir-1236, hsa-mir-632, hsa-mir-662, hsa-mir-1202, hsa-mir-15b, hsa-mir-132, hsa-mir-326, hsa-mir-1909, hsa-mir-608, hsa-mir-19a, hsa-mir-520c, hsa-mir-603,
hsa-mir-569, hsa-mir-92b, hsa-mir-659, hsa-mir-605, hsa-mir-1231, hsa-mir-495, hsa-mir-146a, hsa-mir-758, hsa-mir-214, hsa-mir-574, hsa-mir-1179, hsa-let-7d, hsa-mir-99b, hsa-mir-378e, hsa-mir-148a, hsa-mir-596, hsa-mir-378b, hsa-mir-146b, hsa-mir-147a, hsa-mir-28, hsa-let-7c, hsa-mir-627, hsa-mir-520b, hsa-mir-107, hsa-mir-152,
hsa-mir-497, hsa-mir-657, hsa-mir-15a, hsa-mir-145, hsa-mir-362, hsa-mir-544b, hsa-mir-1827, hsa-mir-432, hsa-mir-744, hsa-mir-454, hsa-mir-3940, hsa-mir-154, hsa-mir-342, hsa-mir-629, hsa-mir-502, hsa-mir-532, hsa-mir-378a, hsa-mir-1271, hsa-mir-660, hsa-mir-933, hsa-let-7i, hsa-mir-503, hsa-mir-544a, hsa-mir-638, hsa-mir-1286,
hsa-mir-637, hsa-mir-513c, hsa-mir-133b, hsa-mir-338, hsa-mir-635, hsa-mir-671, hsa-mir-874, hsa-mir-510, hsa-mir-365b, hsa-mir-301a, hsa-mir-488, hsa-mir-135b, hsa-mir-377, hsa-mir-409, hsa-mir-193b, hsa-mir-378g, hsa-mir-106b, hsa-mir-143, hsa-mir-340, hsa-mir-204, hsa-mir-23a, hsa-mir-383, hsa-mir-302c, hsa-mir-582, hsa-mir-648,
hsa-mir-507, hsa-mir-519b, hsa-mir-619, hsa-mir-302b, hsa-mir-451b, hsa-mir-571, hsa-mir-425, hsa-mir-195, hsa-mir-1258, hsa-mir-646, hsa-mir-500b
